GRM7 (Homo sapiens): relations recorded in MSigDB transcription factor motif sets

GRM7 has its expression controlled by AHR; CEBPB; CEBPD; EBF2; FOXO4; IRF7; KAT2B; MAFG; MAZ; NFE2L1; NKX2-1; OR5I1; PAX4; POU2F1; SP3; TFAP4; TFCP2.